Gene set: PSME3
Species: Homo sapiens
Database: Harmonizome dataset Pathway Commons Protein-Protein Interactions
Description: proteasome (prosome, macropain) activator subunit 3 (PA28 gamma; Ki). The 26S proteasome is a multicatalytic proteinase complex with a highly ordered structure composed of 2 complexes, a 20S core and a 19S regulator. The 20S core is composed of 4 rings of 28 non-identical subunits; 2 rings are composed of 7 alpha subunits and 2 rings are composed of 7 beta subunits. The 19S regulator is composed of a base, which contains 6 ATPase subunits and 2 non-ATPase subunits, and a lid, which contains up to 10 non-ATPase subunits. Proteasomes are distributed throughout eukaryotic cells at a high concentration and cleave peptides in an ATP/ubiquitin-dependent process in a non-lysosomal pathway. An essential function of a modified proteasome, the immunoproteasome, is the processing of class I MHC peptides. The immunoproteasome contains an alternate regulator, referred to as the 11S regulator or PA28, that replaces the 19S regulator. Three subunits (alpha, beta and gamma) of the 11S regulator have been identified. This gene encodes the gamma subunit of the 11S regulator. Six gamma subunits combine to form a homohexameric ring. Alternate splicing results in multiple transcript variants. [provided by RefSeq, May 2012] (NCBI Entrez Gene Database, 10197)
Link: http://www.ncbi.nlm.nih.gov/gene/10197
Set type: interacting protein
Association: protein-protein associations from low-throughput or high-throughput protein-protein interaction data
Measurement: association by data aggregation

Genes (1136):
GOLGA7, EIF1B, NFKB1, HSPA4, GABARAP, CUL3, UBE2N, HNRNPC, HSP90AA1, NHP2, FKBP5, EXOSC1, AICDA, TNKS2, MDM2, EXOSC10, SND1, CSNK2A2, ATP5F1A, AHCYL1, RPS26, RPL13A, CBX4, DGAT2L7P, PHLPP1,
PPM1G, PPP1R9A, ZYX, PMVK, PPIL1, PSMD9, EEF1G, BUB3, RDX, GNB1L, PSMD3, XPO1, MYCBP2, RELA, VASP, NIPSNAP1, TALDO1, RPL18, HLA-B, FUS, NELFE, EIF3C, PABIR2, RBX1, DCAF1,
KIF2C, RRP15, COPA, DDX21, HBG1, MRPL43, WBP2, MTREX, UTP18, LMNA, BAP1, ERCC1, HECW1, ATP1A2, KRT6A, DTNBP1, FZR1, VCAM1, TARDBP, DYNC1LI1, RPS19, PARD3, TIMP2, CCT2, PUF60,
CDC5L, IKBKE, ABCE1, MEMO1, RPS20, DHX57, BOP1, HSPA1B, RAP1B, BTRC, GEMIN7, PICALM, PRPF8, CENPE, SRM, PRICKLE1, RPL5, STIP1, GPATCH8, WDR77, YARS1, DDX6, XPO5, MAPK1, GPN3,
NQO1, DNAAF4, MAX, GRB2, CBS, VAMP8, ANXA2, NONO, TNPO1, PPIH, PPP2R5A, YBX3, PDCD2, SF1, SMARCA5, ACACA, POFUT2, NUP210, PCBP1, MYBBP1A, MAP4, U2AF1, THOC2, MRPL19, ZCCHC8,
MACROD1, VARS1, KRT9, CHMP4B, ESYT1, SKP1, SMCHD1, ITGB1, ACTC1, HP1BP3, ITCH, PPP2R1B, RCC1, RPF2, KEAP1, COPS8, PSMD8, DDA1, TUBGCP3, RPS27A, RPS17, GSK3B, HNRNPDL, RPS24, LBR,
RBM4, RPL17, IGF2BP2, RO60, UCK2, WRN, CRKL, MIF, RAC1, HNRNPA2B1, EIF3L, PCBD1, MCM4, GLI3, TTLL12, QARS, RRN3, SYK, RPS27, THOC6, CAPN1, DCAF8, EIF4G2, KRT75, EIF3D,
PDHA1, RPL31, HSPH1, HSP90B1, PRKCZ, ASXL2, TBP, POLR1F, EIF3B, HMGA1, ZNF639, PPP2CB, VTA1, CRTAP, TIAL1, WDFY3, CTSD, MTHFD1, QKI, DARS1, GTPBP4, PTGES3, LSM2, ZNF510, UBA52,
PFDN2, APOE, BAG3, GMPPA, FLNB, LYPLA2, PDCD10, GFAP, ARF1, TUBB, HSPD1, FUBP3, EIF3H, GPN1, PDHB, PIK3R2, ASXL1, BCKDHA, YTHDF2, GAPDH, PLEC, FSCN1, KCNH2, POLR1B, ZNF30,
ANAPC7, HSPA7, FASN, SMARCA4, SCAP, KRT10, REL, RPL35, CCNE2, SPTBN1, RBBP4, CSNK2A1, PPP1CA, TRANK1, PPP2R5D, RNMT, PRDX6, HCFC1, NKRF, ANAPC2, RPL13, LGALS1, RAN, GPC6, AARS1,
MRPS23, MAGI3, RNF146, H2BC13, RPS28, RPL15, DNAJA1, ZKSCAN7, IQGAP1, PSMD14, RPL8, NUP93, TBC1D15, TIMM50, ARHGEF10, SDHB, RPS11, MDN1, NFKBIE, GCN1, AHCYL2, CHCHD3, TARBP1, MCM7, RPL10A,
EDC4, COPS4, HAT1, SEM1, THRAP3, ATAD3A, PTPN11, GTF2I, STOM, HIP1R, CDC27, P3H1, HSPA8, KBTBD6, SFPQ, PTBP1, RPL6, EWSR1, APC, ANAPC5, IST1, WDR33, IWS1, SERF2, DSP,
RPL10L, AP2S1, PSMC4, TCP1, DDX18, CAPNS1, DIS3L2, RARS1, POLR2I, RUVBL2, DEPTOR, PPID, RRP1, FOXK1, KDM4A, UBE2C, IPO5, MDH2, SNAP29, USP1, RAP2B, ATG5, NTPCR, ITGA4, SSRP1,
KRT84, GEMIN6, SLX1B, ARPC3, PUM1, HNRNPU, DDX17, MYH11, CEP170, HNRNPA1, PLRG1, RPLP0, LDHA, CORO1C, C11orf58, DNM2, CPSF7, ILF3, RBMXL2, HSD17B10, TAF1B, NUP205, HBA2, PRKDC, ILF2,
PDIA6, LLGL1, PRKN, EIF3K, BAG4, PSMA2, HNRNPL, EBNA1BP2, DDX3X, UNG, BRIX1, HNRNPR, PRKAB2, TIMM17B, NAA15, U2SURP, DCAF6, TFRC, EAF2, NUDT16L1, HNRNPM, PSMD1, PML, PSMA5, CCNE1,
SLC2A1, LUC7L, MATR3, CBL, RPL4, PSMB4, SMARCB1, AMPD1, ATXN2L, PPIB, OAZ2, MCM2, SNU13, ENO1, TAF1A, KRT6C, ANAPC1, SF3B3, UBD, TAGLN2, CLTA, RBMX, EIF4G1, NUDT1, BBS2,
GLRX3, BMI1, PAGR1, YWHAE, RANBP1, TAF1, HSPE1, RAVER1, RPL24, SNRPC, PSMC6, CCT5, GSTP1, WDR36, KANSL1, COPS3, CPSF6, CCT7, HNRNPK, CTPS1, PFN1, KDM1B, AIFM1, DHX9, SNRNP200,
RPS2, PARP1, STK11, CAPRIN1, CALM1, SMURF1, DHX15, VCL, LYAR, AK2, RCC2, ACTR2, IGF2R, PRPF6, BOLA2, TUBB6, HSP90AA2P, TAF1C, EIF4H, HUWE1, SET, H3-4, EIF3E, SMURF2, NAPA,
RPLP2, TLN1, DNAJC7, SNRPA, GET4, BCR, GPS1, PSMD6, ALYREF, TFG, HNRNPD, NDUFS1, UBR5, KRT14, UBR4, RBM28, KRT18, SUFU, ARCN1, SLC25A6, ZC3HAV1L, RPL23A, UBAP2L, H2BC21, TPI1,
MPP2, HNRNPA3, RBM7, ALDH18A1, TMPO, FKBP10, EIF3A, CAPZA1, MRTO4, HBZ, NIPSNAP2, RPL27, DDX20, RCN2, ACAT1, H2AZ2, COASY, PSMA8, CNBP, DHX30, XRCC6, EPRS1, CBX2, RSL1D1, PSMD4,
EPB41, IPO7, AXIN1, ARAP1, COA6, EMD, COPS5, SERBP1, EPS15L1, PPP2R5B, GNB1, SAR1B, PHF5A, RPS8, TEX10, ELOB, TUFM, CDK2, KRT13, CCT4, PSMD12, FKBP4, PSMD11, ANKRD26, RFC5,
FOXK2, RBBP6, ANKRD13A, STBD1, ATG4B, SNRPB, DMWD, SEC24A, RPS3, RAD51AP1, YBX1, CLTC, DUT, COPS6, KRT19, ARL2, GTF2B, ALB, SRI, PAICS, S100A7, PNP, USP12, HBE1, GSTK1,
RPSA, HNRNPA0, NUCLEOLIN, EAF1, ADAP1, IPO4, RPS9, RPL14, IGHG1, EEF1B2, MYL6, TP53, CKS1B, ERLIN1, RANBP6, CNOT1, DNAJC10, CDC23, HSPB1, NCOA7, SLK, HSPA6, DIMT1, CPSF4, DECR1,
UQCRC2, ARG1, DDX24, AP2A1, SF3B1, SART3, SEPTIN11, ATP5ME, HADHB, BLVRB, GH1, RPS14, UNC80, SON, VDAC1, RPL26L1, BCAS2, CSTB, DDX5, DBN1, KLHL12, RPL26, RPS7, PSMB6, PPP1CC,
SRSF1, UBE2O, GALK1, SLC25A3, NDUFA2, TRMT11, CDKN1A, PRKAG1, RPL36, UBE2D1, H1-10, AP3M1, CCT8, DDX27, FTSJ1, YLPM1, EIF3I, RPL19, STON2, SNRPG, KYAT3, ENO2, PGAM5, DKC1, NOP56,
CUL4B, NSMAF, PLOD1, ACSM3, SARS1, RPL32, HBG2, PPIA, HNF4A, HPRT1, EIF4A1, ATG7, TFAM, AFDN, MAPRE1, TSR2, DDX42, GPC4, G3BP1, AIMP2, SSR4, RTCB, TCERG1, FN3KRP, MYO18A,
TOP2A, TPR, TOMM34, NOP2, PPP2R2B, HNRNPH2, C18orf32, RPS23, CAD, SEPTIN7, YAE1, CIRBP, COIL, LRPPRC, ZBTB33, H2BC7, TYMS, AKAP8L, NUP88, HSP90AB1, YTHDC2, MYH9, CUL5, RPS25, NUP188,
SNX3, UBL4A, HSDL2, CENPB, U2AF2, KIDINS220, RBBP7, FLCN, PPA1, ANKHD1, MOV10, POLR1E, SEC24C, RALY, YWHAZ, HIP1, EEF1A2, ANP32B, CLK2, EXOSC9, CDC20, RPA1, MSH6, EEF1D, MUS81,
IMMT, FAU, NAF1, CTSH, XRCC5, RPS5, GRSF1, PHB1, CCNA1, SMN2, TCOF1, ATP5PO, PCBP2, ZBTB2, MSI2, GEMIN2, FIP1L1, CBX1, RPL23, PRPF3, CALR, AMER1, LGMN, MAD2L1, SSB,
KPNA1, CBFB, PTPN23, RPS6, RPL21, NSUN2, CCT3, PPP1CB, UBE2M, CLK3, NAA38, ACP1, SHQ1, SNRPD1, TARS1, RFC4, UBE2E1, CFL1, ACTR3, LSM3, MACF1, PRRC2C, HEATR1, KRT5, PRMT5,
AP2M1, RNF2, SLX4, CDC16, PI4KA, EIF5A, KRT71, TRA2A, FXR2, HACD3, ITGA5, SYNCRIP, KDM3A, ITSN2, TAF15, H1-5, PCMT1, SEC23B, SSBP1, NIP7, AKR7A2, CCAR1, VIM, PSMD2, MSN,
ATP5F1C, TOP1, TRA2B, CHEK2, RAB3GAP2, RPS4X, NAP1L1, SEC23A, NEK9, UBE2NL, UBR2, ANKRD17, HK2, EFTUD2, KRT8, NDUFS3, CSNK1A1, HNRNPH1, SUPT6H, CNN3, RNPS1, SNRPE, S100A8, RPL28, PKP2,
PPP2R1A, PSMC5, EEF2, CHMP2A, EPS15, GMPS, RPL7, STRAP, PPAN, SRSF3, ARF5, LRRC59, PABPC1, RPS3A, WDR48, PYCR1, EME1, DYNC1I2, UPF1, PRDX2, XRN2, PPP1R9B, DDX39B, YWHAB, SRSF9,
POLR2G, WDR3, PRKCI, USP7, SNRNP70, EXOSC4, PRMT1, WDR25, GABARAPL2, UBB, TNKS, SDCBP, RAB35, CASP6, SETD2, SNRPA1, RCBTB1, CBX3, SNRPD3, HMGB2, SQSTM1, PPP2CA, NUP155, TMEM160, COPS2,
H1-2, PSMB2, RPL18A, ANXA1, USP43, PRH2, SRRM2, MYL4, KRT16, KRT3, LONP1, LARP1, HSPA5, CUL2, CAPZB, NUDT18, RPS13, CDKN2A, RPS21, SKP2, SRSF5, ELAVL1, RPL12, MARS1, EIF4A3,
RBM3, SRP9, OGT, PPP2R5C, ACO2, LMNB1, CDC26, RPL22, NOP10, SEC31A, CACYBP, UBE2Z, HNRNPH3, SNRPD2, PES1, FNIP1, MYH10, IGF2BP1, GAR1, BYSL, RPL7L1, PWP1, CREBBP, FERMT3, PHC2,
WDR20, ITPKB, PSMA4, CASP7, STAT5B, APRT, H2BC11, PDXK, MCM6, TULP3, TBXA2R, RAC2, SLC25A5, MCM3, VDAC2, RPLP1, CSNK1A1L, TRIM28, ADARB2, AGFG1, RPL11, IARS1, DYNC1H1, COXFA4, RACK1,
NXF1, LDHB, CDK1, LRRC1, RPS16, ACTN4, RPL30, H1-4, RBM39, EIF4E, IGF2BP3, PRDX4, TAF1D, NEDD4, EEF1A1, PIN1, KPNA2, ERCC4, DHX16, ELOC, POLR1A, NUMB, HADHA, LYPLA1, RNF7,
PHLPP2, CSNK2B, CLIC1, PRPF19, PHGDH, SLC25A13, TUBB1, ALDOA, ZC3H4, CD2AP, PFKP, PLK1, SIRT1, INPPL1, OAZ1, KRT1, SEC24B, CASP3, KRT2, CKB, PSMA7, PHB2, DDOST, HSPA9, CHD4,
ZCCHC10, TRAP1, PRKAA1, TNRC6B, GART, TNPO3, ATG3, TUBB2A, RAB5C, GRWD1, PSMD13, PRDX3, EPN1, RNF213, PSMB5, PARP12, FLNA, NACA, HNRNPAB, TXN, HNRNPF, HSPA1L, RPL3, SRSF10, ETF1,
TRAPPC3, STMN1, ALDH3A2, CCNA2, TUBB4B, PYCR2, FARSB, TUBA1C, PCM1, CTSA, CPSF1, SPTAN1, DRG1, RRS1, LGALS3BP, RPL38, EIF6, UBL5, TUBA4A, RPL10, DNMT1, C1QBP, ACTB, PFKL, MYC,
AHCY, CCT6A, SDHA, CPSF2, ACTBL2, YWHAQ, YES1, MBNL1, EIF2S1, TSR1, CUL1, PSMA3, GNL3, HSD17B4, RBM14, RPS15A, CSE1L, DAP3, RPL37A, H2AC4, DDX1, UBC, VPS35, RPL7A, GP1BB,
FLNC, MCM5, SRSF7, MACROH2A1, NUP214, ATN1, RPN1, PPHLN1, USP9X, H1-0, SLX4IP, SRP14, FBL, VCP, BUB1B, GEMIN4, CCDC158, SCRIB, SRSF6, MYL12B, PAFAH1B3, POLR1C, KRT24, PSMC2, LARS1,
NUDT21, PSMA6, HLA-C, CYCS, C8orf33, CTNND1, CBR3, FLOT1, SNRPF, RPS10, YWHAH, ESD, GLA, H4C6, MCC, AP2B1, NCOA3, PPP2R5E, KPNB1, PABPC4, WDR70, PSMB1, PNN, DIAPH1, PDCD6IP,
GANAB, ANAPC4, ATP5F1B, AMBRA1, TTC9C, ADAMTSL4, BAG6, FUBP1, KRT4, PRDX1, DAZAP1, BCLAF1, CLTCL1, NUDC, RPL27A, TEFM, ANAPC11, STUB1, FTSJ3, PSMA1, PPT1, EXOSC2, KHSRP, PSMB3, ANAPC10,
SLIRP, RAB10, CUL4A, OAZ3, DDB1, VAPA, GNAI3, NPM1, TIA1, PDCD6, RPS18
